# succinate-CoA ligase complex

Organism: Caenorhabditis elegans
Source: Gene Ontology annotations
Aspect: cellular component
Evidence codes: IBA biological aspect of ancestor

A heterodimeric enzyme complex, usually composed of an alpha and beta chain. Functions in the TCA cycle, hydrolyzing succinyl-CoA into succinate and CoA, thereby forming ATP or GTP.

Genes annotated directly (2):
- suca-1 (Succinate--CoA ligase): part of, IBA
- sucg-1 (Succinate--CoA ligase): part of, IBA

Further genes annotated to more specific terms (2):
sucl-1, sucl-2

Identifier: GO:0042709
Parent terms: is a tricarboxylic acid cycle heteromeric enzyme complex
Child terms with annotated genes: succinate-CoA ligase complex (ADP-forming) (2)
